Disease: Hyperkinesia, Generalized
Species: Homo sapiens
Database: DisGeNET, all sources
UMLS: C0751217
Class: Sign or Symptom

Score 0.3 or more (32):
ADCY1, ADCY8, ADORA2A, BCHE, CALCA, CCK, CRHR1, DRD1, DRD2, DRD3, FOS, GABBR1, GCG, GRIA1, GRIA2, HTR2A, HTR2C, IL2, MAP6, NGF, NPY, NPPC, NTRK2, NTS, OXT,
SLC6A3, SNCG, TH, CNTNAP2, DISC1, GIT1, NPS
